Organism: Caenorhabditis elegans
Source: WormEnrichr library Coexpression Predicted GO Molecular Function 2018
Set type: genes predicted for the term from their co-expression with genes already linked to it

Genes (98):
- aat-5 (Amino Acid Transporter)
- abt-2 (ABC transporter domain-containing protein)
- abts-3 (Bicarbonate transporter-like transmembrane domain-containing protein)
- ace-2 (Carboxylic ester hydrolase)
- avr-15 (Ig-like domain-containing protein;Neurotransmitter-gated ion-channel transmembrane domain-containing protein)
- B0303.11 (Solute carrier family 12 protein B0303.11)
- bar-1 (Beta-catenin/armadillo-related protein 1)
- best-24 (Bestrophin homolog 24)
- C01C4.3 (Protein kinase domain-containing protein;Putative serine/threonine-protein kinase C01C4.3)
- C04E12.4 (PAW domain-containing protein)
- C09D4.1 (putative MFS-type transporter C09D4.1)
- cal-2 (EF-hand domain-containing protein)
- cal-4 (EF-hand domain-containing protein)
- camt-1 (Calmodulin-binding transcription activator homolog 1)
- ccch-1 (C3H1-type domain-containing protein)
- cest-26 (Carboxylic ester hydrolase)
- ckk-1 (Calcium/calmodulin-dependent protein kinase kinase)
- ckr-2 (G-protein coupled receptors family 1 profile domain-containing protein)
- clp-4 (Calpain clp-4)
- cpz-2 (cathepsin X)
- cyp-33C7 (CYtochrome P450 family)
- dlk-1 (Mitogen-activated protein kinase kinase kinase dlk-1)
- dop-2 (Dopamine receptor 2)
- dop-5 (G-protein coupled receptors family 1 profile domain-containing protein)
- egl-15 (Myoblast growth factor receptor egl-15;receptor protein-tyrosine kinase)
- exp-2 (BTB domain-containing protein)
- F21D12.3 (Amino acid transporter transmembrane domain-containing protein)
- F22E12.1 (BPTI/Kunitz inhibitor domain-containing protein)
- fbxl-1 (F-box/LRR-repeat protein fbxl-1)
- flp-11 (SPLDEEDFAPESPLQ-amide)
- flp-18 (SVPGVLRF-amide 3)
- flp-9 (KPSFVRF-amide 2)
- gem-1 (MFS domain-containing protein)
- glc-1 (Glutamate-gated chloride channel alpha)
- glna-2 (Putative glutaminase 2;glutaminase)
- gpcp-1 (Putative glycerophosphocholine phosphodiesterase GPCPD1 homolog 1)
- hif-1 (Hypoxia-inducible factor 1;PAS domain-containing protein)
- hmit-1.3 (Proton myo-inositol cotransporter hmit-1.3)
- jun-1 (BZIP domain-containing protein;Transcription factor jun-1)
- K07E3.4 (formate--tetrahydrofolate ligase)
- kcc-2 (K+/Cl-Cotransporter)
- kcnl-2 (Calmodulin-binding domain-containing protein)
- kin-29 (Serine/threonine-protein kinase kin-29)
- klp-4 (Kinesin motor domain-containing protein)
- klu-2 (C2H2-type domain-containing protein)
- lgc-50 (Ligand-gated ion channel 50)
- lin-18 (Inactive tyrosine-protein kinase RYK)
- marc-5 (RING-CH-type domain-containing protein)
- mdl-1 (Mad-like protein 1)
- mef-2 (MEF2 transcription factor homolog)
- mgl-2 (G-protein coupled receptors family 3 profile domain-containing protein)
- nac-3 (Sodium-dependent high-affinity dicarboxylate transporter 3)
- ncx-4 (Sodium/calcium exchanger membrane region domain-containing protein)
- nhx-4 (Sodium/hydrogen exchanger)
- npr-28 (G-protein coupled receptors family 1 profile domain-containing protein)
- pcp-1 (Putative serine protease pcp-1)
- pde-1 (Phosphodiesterase;putative 3',5'-cyclic phosphodiesterase pde-1)
- pde-4 (Phosphodiesterase;putative 3',5'-cyclic-AMP phosphodiesterase pde-4)
- pde-6 (Phosphodiesterase;putative 3',5'-cyclic phosphodiesterase pde-6)
- pdfr-1 (Calcitonin receptor-like protein 1)
- pef-1 (Serine/threonine-protein phosphatase with EF-hands pef-1)
- pept-3 (Peptide transporter 3)
- pgp-10 (P-GlycoProtein related)
- pgp-11 (P-GlycoProtein related)
- plc-1 (1-phosphatidylinositol 4,5-bisphosphate phosphodiesterase epsilon-1;Phosphoinositide phospholipase C)
- prk-1 (Serine/threonine-protein kinase 1)
- R07E3.1 (Papain family cysteine protease;Pept_C1 domain-containing protein)
- saeg-1 (Suppressor of activated egl-4 protein 1)
- seb-3 (G_PROTEIN_RECEP_F2_4 domain-containing protein)
- shk-1 (Potassium voltage-gated channel protein shk-1)
- shl-1 (BTB domain-containing protein)
- slc-36.5 (Amino acid transporter transmembrane domain-containing protein)
- slo-2 (RCK N-terminal domain-containing protein)
- sma-10 (Leucine-rich repeats and immunoglobulin-like domains protein sma-10)
- sod-4 (Extracellular superoxide dismutase;Superoxide dismutase)
- swt-1 (Sugar transporter SWEET1)
- tat-2 (Phospholipid-transporting ATPase)
- tax-6 (Serine/threonine-protein phosphatase 2B catalytic subunit)
- tig-2 (TGF-beta family profile domain-containing protein)
- tom-1 (Lethal giant larvae homologue 2 domain-containing protein;V-SNARE coiled-coil homology domain-containing protein)
- tpa-1 (Protein kinase C-like 1)
- tps-1 (Alpha,alpha-trehalose-phosphate synthase)
- tps-2 (Alpha,alpha-trehalose-phosphate synthase;Trehalose-6-phosphate phosphatase C-terminal domain-containing protein)
- trk-1 (Protein kinase domain-containing protein)
- twk-7 (TWiK family of potassium channels protein 7)
- unc-103 (Cyclic nucleotide-binding domain-containing protein;Potassium voltage-gated channel unc-103)
- unc-13 (Phorbol ester/diacylglycerol-binding protein unc-13;Protein kinase C)
- unc-14 (RUN domain-containing protein)
- unc-36 (Voltage-dependent calcium channel unc-36)
- unc-43 (Calcium/calmodulin-dependent protein kinase II association-domain domain-containing protein;Calcium/calmodulin-dependent protein kinase type II)
- unc-49 (Gamma-aminobutyric acid receptor subunit beta;Neur_chan_memb domain-containing protein;Neurotransmitter-gated ion-channel ligand-binding domain-containing protein;Neurotransmitter-gated ion-channel transmembrane domain-containing protein;uncharacterized protein)
- unc-58 (Potassium channel domain-containing protein;Uncoordinated protein 58)
- unc-9 (Innexin;Innexin unc-9)
- vhp-1 (Tyrosine-protein phosphatase vhp-1;protein-tyrosine-phosphatase)
- Y43C5A.3 (FIP (Fungus-Induced Protein) Related)
- Y4C6B.2 (Amino acid transporter transmembrane domain-containing protein)
- Y70G10A.3 (Solute carrier organic anion transporter family member)
- Y92H12A.2 (E3 ubiquitin-protein ligase;HECT-type E3 ubiquitin transferase)

Gene list: oxalate transmembrane transporter activity (GO:0019531)
